GO term: tRNA processing
Species: Mus musculus
Database: Gene Ontology annotations
Description: The process in which a pre-tRNA molecule is converted to a mature tRNA, ready for addition of an aminoacyl group.
Identifier: GO:0008033
Synonyms: tRNA maturation
Parent terms: is a RNA processing; is a tRNA metabolic process
Child terms with annotated genes: tRNA splicing, via endonucleolytic cleavage and ligation (12); tRNA modification (96); tRNA 3'-end processing (9); mitochondrial tRNA processing (14); tRNA 5'-end processing (16)
Aspect: biological process
Evidence codes: IBA biological aspect of ancestor; IDA direct assay; IEA electronic annotation; ISO sequence orthology; ISS sequence or structural similarity

Genes annotated directly (10):
- Thg1l (tRNA-histidine guanylyltransferase 1-like (S. cerevisiae)): involved in, ISS; IEA; ISO
- Ssb (small RNA binding exonuclease protection factor La): involved in, IBA; IEA; ISO
- Pop5 (processing of precursor 5, ribonuclease P/MRP family (S. cerevisiae)): acts upstream of or within, IDA PMID:11413139 | involved in, IEA
- Trmt1l (tRNA methyltransferase 1 like): involved in, IEA; IBA
- Trmt1 (tRNA methyltransferase 1): involved in, IEA; IBA
- Rpp30 (ribonuclease P/MRP 30 subunit): involved in, IEA; IBA
- Nsun2 (NOL1/NOP2/Sun domain family member 2): involved in, IDA PMID:23871666
- Trnt1 (tRNA nucleotidyl transferase, CCA-adding, 1): acts upstream of or within, ISO PMID:11504732
- Adat1 (adenosine deaminase, tRNA-specific 1): involved in, ISS; IBA; IEA; ISO
- Fars2 (phenylalanine-tRNA synthetase 2, mitochondrial): involved in, ISS; IEA; ISO

Genes annotated directly: involved in, IEA (33):
Dus4l, Ftsj1, Rprl3, Rprl2, Gm24943, Trmt13, Rpph1, Tyw1, Elac2, Pop4, Gm24885, Gm25043, Zbtb8os, Gm22811, Gm25694, Dus2, Gm22902, Gm26351, Gm25661, Dus1l, Gm23984, Gm23916, Mto1, Gm26174, Gm26464,
Prorp, Rpp14, Trit1, Gm25863, Trmt10c, Dus3l, Gm24687, Trmu

Genes annotated directly: involved in, IBA (4):
Tsen2 Rpp21 Pop7 Trdmt1

Further genes annotated to more specific terms (99):
- Aars1 (alanyl-tRNA synthetase 1)
- Adat2 (adenosine deaminase, tRNA-specific 2)
- Adat3 (adenosine deaminase, tRNA-specific 3)
- AI597479 (expressed sequence AI597479)
- Akt1 (Akt serine/threonine kinase 1)
- Alkbh1 (alkB homolog 1, histone H2A dioxygenase)
- Alkbh8 (alkB homolog 8, tRNA methyltransferase)
- Ankrd16 (ankyrin repeat domain 16)
- Ankzf1 (ankyrin repeat and zinc finger domain containing 1)
- Bcdin3d (BCDIN3 domain containing)
- Cdk5rap1 (CDK5 regulatory subunit associated protein 1)
- Cdkal1 (CDK5 regulatory subunit associated protein 1-like 1)
- Clp1 (CLP1, cleavage and polyadenylation factor I subunit)
- Ctu1 (cytosolic thiouridylase subunit 1)
- Ctu2 (cytosolic thiouridylase subunit 2)
- Dalrd3 (DALR anticodon binding domain containing 3)
- Ddx1 (DEAD box helicase 1)
- Dph3 (diphthamine biosynthesis 3)
- Dtwd1 (DTW domain containing 1)
- Dtwd2 (DTW domain containing 2)
- Elac1 (elaC ribonuclease Z 1)
- Elp1 (elongator complex protein 1)
- Elp2 (elongator acetyltransferase complex subunit 2)
- Elp3 (elongator acetyltransferase complex subunit 3)
- Elp4 (elongator acetyltransferase complex subunit 4)
- Elp5 (elongator acetyltransferase complex subunit 5)
- Elp6 (elongator acetyltransferase complex subunit 6)
- Gon7 (GON7 subunit of KEOPS complex)
- Gtpbp3 (GTP binding protein 3)
- Hsd17b10 (hydroxysteroid (17-beta) dehydrogenase 10)
- Kti12 (KTI12 homolog, chromatin associated)
- Lcmt2 (leucine carboxyl methyltransferase 2)
- Mettl1 (methyltransferase 1, tRNA methylguanosine)
- Mettl2 (methyltransferase 2, methylcytidine)
- Mettl6 (methyltransferase 6, methylcytidine)
- Mettl8 (methyltransferase 8, methylcytidine)
- Mocs3 (molybdenum cofactor synthesis 3)
- Mpst (mercaptopyruvate sulfurtransferase)
- Mtfmt (mitochondrial methionyl-tRNA formyltransferase)
- Nat10 (N-acetyltransferase 10)
- Nemf (nuclear export mediator factor)
- Nsun3 (NOL1/NOP2/Sun domain family member 3)
- Nsun4 (NOL1/NOP2/Sun domain family, member 4)
- Nsun6 (NOL1/NOP2/Sun domain family member 6)
- Osgep (O-sialoglycoprotein endopeptidase)
- Osgepl1 (O-sialoglycoprotein endopeptidase-like 1)
- Pop1 (processing of precursor 1, ribonuclease P/MRP family, (S. cerevisiae))
- Ptcd1 (pentatricopeptide repeat domain 1)
- Pus1 (pseudouridine synthase 1)
- Pus10 (pseudouridylate synthase 10)
- Pus3 (pseudouridine synthase 3)
- Pus7 (pseudouridylate synthase 7)
- Pusl1 (pseudouridylate synthase-like 1)
- Pyroxd1 (pyridine nucleotide-disulphide oxidoreductase domain 1)
- Qng1 (Q-nucleotide N-glycosylase 1)
- Qtgal (queuosine-tRNA galactosyltransferase)
- Qtman (queuosine-tRNA mannosyltransferase)
- Qtrt1 (queuine tRNA-ribosyltransferase catalytic subunit 1)
- Qtrt2 (queuine tRNA-ribosyltransferase accessory subunit 2)
- Rpp25 (ribonuclease P/MRP 25 subunit)
- Rpp25l (ribonuclease P/MRP 25 subunit-like)
- Rpp38 (ribonuclease P/MRP 38 subunit)
- Rpp40 (ribonuclease P 40 subunit)
- Rpusd1 (RNA pseudouridylate synthase domain containing 1)
- Rpusd2 (RNA pseudouridylate synthase domain containing 2)
- Rpusd4 (RNA pseudouridylate synthase domain containing 4)
- Rtcb (RNA 2',3'-cyclic phosphate and 5'-OH ligase)
- Rtraf (RNA transcription, translation and transport factor)
- Sars1 (seryl-tRNA synthetase 1)
- Sepsecs (Sep (O-phosphoserine) tRNA:Sec (selenocysteine) tRNA synthase)
- Slc35f2 (solute carrier family 35, member F2)
- Tarbp1 (TAR RNA binding protein 1)
- Thada (thyroid adenoma associated)
- Thumpd1 (THUMP domain containing 1)
- Thumpd2 (THUMP domain containing 2)
- Thumpd3 (THUMP domain containing 3)
- Tprkb (Tp53rk binding protein)
- Trmo (tRNA methyltransferase O)
- Trmt10a (tRNA methyltransferase 10A)
- Trmt10b (tRNA methyltransferase 10B)
- Trmt112 (tRNA methyltransferase 11-2)
- Trmt44 (tRNA methyltransferase 44)
- Trmt5 (TRM5 tRNA methyltransferase 5)
- Trmt6 (tRNA methyltransferase 6)
- Trmt61a (tRNA methyltransferase 61A)
- Trmt9b (tRNA methyltransferase 9B)
- Trpt1 (tRNA phosphotransferase 1)
- Trub1 (TruB pseudouridine (psi) synthase family member 1)
- Trub2 (TruB pseudouridine (psi) synthase family member 2)
- Tsen15 (tRNA splicing endonuclease subunit 15)
- Tsen34 (tRNA splicing endonuclease subunit 34)
- Tsen54 (tRNA splicing endonuclease subunit 54)
- Tyw2 (tRNA wybutosine-synthesizing protein 2)
- Tyw3 (tRNA-yW synthesizing protein 3 homolog (S. cerevisiae))
- Tyw5 (tRNA-yW synthesizing protein 5)
- Urm1 (ubiquitin related modifier 1)
- Wdr4 (WD repeat domain 4)
- Wdr6 (WD repeat domain 6)
- Yrdc (yrdC domain containing (E.coli))
